GO term: T cell differentiation in thymus
Species: Danio rerio
Database: Gene Ontology annotations
Description: The process in which a precursor cell type acquires the specialized features of a T cell via a differentiation pathway dependent upon transit through the thymus.
Identifier: GO:0033077
Synonyms: thymic T cell differentiation; thymocyte cell differentiation; thymocyte differentiation
Parent terms: is a T cell differentiation
Aspect: biological process
Evidence codes: IGI genetic interaction; IMP mutant phenotype; ISS sequence or structural similarity

Genes annotated directly (14):
- rag2 (recombination activating gene 2): involved in, ISS
- ptger4a (prostaglandin E receptor 4 (subtype EP4) a): acts upstream of or within, IMP PMID:17579056
- dnmt1 (DNA methyltransferase 1): acts upstream of or within, IMP PMID:32585597
- jak1 (Janus kinase 1): acts upstream of or within, IMP PMID:21562163
- eps15l1b (epidermal growth factor receptor pathway substrate 15 like 1b): acts upstream of or within, IMP PMID:26161877
- rag1 (recombination activating 1): involved in, ISS
- rpl10a (ribosomal protein L10a): acts upstream of or within, IMP PMID:32571908
- ikzf1 (IKAROS family zinc finger 1 (Ikaros)): acts upstream of or within, IMP PMID:16888008
- rabl3 (RAB, member of RAS oncogene family-like 3): involved in, ISS
- il7r (interleukin 7 receptor): acts upstream of or within, IMP PMID:21562163
- agtpbp1 (ATP/GTP binding carboxypeptidase 1): acts upstream of or within, IMP PMID:26161877
- upf1 (UPF1 RNA helicase and ATPase): acts upstream of or within, IGI with ZFIN:ZDB-GENO-211005-1 PMID:32571908; IMP PMID:32571908
- jak3 (Janus kinase 3 (a protein tyrosine kinase, leukocyte)): acts upstream of or within, IMP PMID:21562163
- slc39a6 (solute carrier family 39 member 6): acts upstream of or within, IMP PMID:30851936
